# spermatogenic failure 55

Organism: Homo sapiens
Source: Alliance of Genome Resources disease annotations
Evidence codes: IAGP association of genotype and phenotype

A spermatogenic failure characterized by male infertility due to asthenozoospermia, with severely reduced sperm motility that has material basis in homozygous or compound heterozygous mutation in the SPAG17 gene on chromosome 1p12.

Associated genes (1):
- SPAG17 (sperm associated antigen 17): implicated, IAGP

Identifier: DOID:0112337
Synonyms: SPAG17-RELATED CONDITION; SPGF55
Parent terms: is a autosomal recessive disease; is a spermatogenic failure
